Organism: Rattus norvegicus
Source: Rat Genome Database disease ontology annotations
Evidence codes: ISO sequence orthology

Genes annotated directly (1):
- Kat5 (lysine acetyltransferase 5): ISO from OMIM; ISO from ClinVar PMID:25741868

Disease: NEURODEVELOPMENTAL DISORDER WITH DYSMORPHIC FACIES, SLEEP DISTURBANCE, AND BRAIN ABNORMALITIES
A syndromic disorder with multisystemic involvement. Affected individuals have severe global developmental delay with severely impaired intellectual development, poor or absent language, behavioral abnormalities, seizures, and sleep disturbances. Brain imaging shows dysgenesis of the corpus callosum and progressive cerebellar atrophy.
Identifier: DOID:9000615
Synonyms: KAT5-RELATED DISORDER; NEDFASB
Parent terms: is a sleep disorder; is a Facies; is a Neurodevelopmental Disorders; is a brain disease
